Organism: Caenorhabditis elegans
Source: Gene Ontology annotations
Aspect: molecular function
Evidence codes: IBA biological aspect of ancestor; IDA direct assay; ISS sequence or structural similarity

Genes annotated directly (5):
- C49C3.10: enables, IBA
- jnk-1: enables, IDA PMID:10393177; IBA
- kgb-1: enables, IDA PMID:15116070; IDA PMID:17699606; IBA; ISS PMID:12435362
- kgb-2: enables, IBA
- Y51B9A.9: enables, IBA

GO term: JUN kinase activity
Catalysis of the reaction: JUN + ATP = JUN phosphate + ADP. This reaction is the phosphorylation and activation of members of the JUN family, a gene family that encodes nuclear transcription factors.
Identifier: GO:0004705
Synonyms: JNK
Parent terms: is a MAP kinase activity
